Gene set: Takotsubo Cardiomyopathy
Species: Homo sapiens
Database: Harmonizome dataset CTD Gene-Disease Associations
Description: Transient left ventricular apical ballooning syndrome or takotsubo cardiomyopathy is characterized by transient regional systolic dysfunction involving the left ventricular apex and/or mid-ventricle in the absence of obstructive coronary disease on coronary angiography. Patients present with an abrupt onset of angina-like chest pain, and have diffuse T-wave inversion, sometimes preceded by ST-segment elevation, and mild cardiac enzyme elevation. (Human Phenotype Ontology, HP_0011665)
Link: http://ctdbase.org/detail.go?type=disease&acc=MESH:D054549
Set type: disease
Association: gene-disease associations by manual literature curation
Measurement: association by literature curation

Genes (3):
TH IL6 TNF
